Gene list: protein kinase inhibitor activity
Species: Homo sapiens
Database: Harmonizome dataset GO Molecular Function Annotations 2015
Description: Stops, prevents or reduces the activity of a protein kinase, an enzyme which phosphorylates a protein. (Gene Ontology, GO_0004860)
Link: http://amigo.geneontology.org/amigo/term/GO:0004860
Set type: molecular function

Genes (61):
CAMK2N1, CAMK2N2, CASP3, CDKN1A, CDKN1B, CDKN1C, CDKN2A, CDKN2B, CDKN2C, CDKN2D, CEP43, CHP1, CIB1, CISH, DNAJC3, DUS2, DUSP19, GMFB, GMFG, HEXIM1, HEXIM2, HSPB1, HYAL2, IBTK, INCA1,
KAT2B, MACROH2A1, MAPK8IP1, MBIP, NCK1, NPM1, PKIA, PKIB, PKIG, PPP1R1B, PRKAG2, PRKAR1A, PRKAR1B, PRKAR2A, PRKAR2B, PRKRIP1, RACK1, SFN, SH3BP5, SOCS1, SOCS2, SOCS3, SOCS4, SOCS5, SOCS6,
SOCS7, SPRED1, SPRED2, SPRY2, TAOK3, TESC, TRIB1, TRIB2, TRIB3, WNK1, YWHAG
